PLAA-associated neurodevelopmental disorder
Homo sapiens, Orphanet rare diseases and associated genes

A rare genetic neurological disorder characterized by infantile onset of progressive leukoencephalopathy, microcephaly, severe global developmental delay, and spasticity resulting in quadriparesis and posture deformation. Additional features include an abnormally exaggerated startle reflex, seizures, dystonia, and hypomimia or amimia, as well as progressive chest deformities and contractures of large and hyperextensibility of small joints, among others. Thin corpus callosum is a prominent feature in brain imaging, in addition to white matter abnormalities consistent with leukoencephalopathy.

Identifier: ORPHA:521426
Parent terms: is a Multiple congenital anomalies/dysmorphic syndrome-intellectual disability; is a Genetic multiple congenital anomalies/dysmorphic syndrome-intellectual disability; is a Syndromic hereditary optic neuropathy

Associated genes (1):
- PLAA (phospholipase A2 activating protein): disease-causing germline mutation(s) (loss of function), PMID:28007986 PMID:28413018
